Organism: Mus musculus
Source: miEAA, GO Annotations indirect mature

microRNAs (5):
- mmu-miR-129-5p
- mmu-miR-149-5p
- mmu-miR-19b-3p
- mmu-miR-409-5p
- mmu-miR-5098

microRNA set: nail development (GO:0035878)
